# positive regulation of netrin-activated signaling pathway (GO:1902843)

Organism: Drosophila melanogaster
Source: FlyEnrichr library GO Biological Process GeneRIF
Set type: genes linked to the term through PubMed papers that mention both

Genes (24):
- BEAF-32 (Boundary element-associated factor of 32kD)
- brk (brinker)
- dac (dachshund)
- dpp (decapentaplegic)
- E(spl)m8-HLH (Enhancer of split m8, helix-loop-helix)
- Egfr (Epidermal growth factor receptor)
- Ets21C (Ets at 21C)
- Fur1 (Furin 1)
- Mad (Mothers against dpp)
- mol (moladietz)
- N (Notch)
- Nlg4 (Neuroligin 4)
- Rab5 (Rab5)
- Rbfox1 (RNA-binding Fox protein 1)
- robo2 (roundabout 2)
- scrib (scribble)
- Sirt1 (Sirtuin 1)
- sli (slit)
- sona (sol narae)
- Su(H) (Suppressor of Hairless)
- tkv (thickveins)
- wit (wishful thinking)
- zen (zerknullt)
- zld (zelda)
